microRNA set: glutathione biosynthetic process
Species: Homo sapiens
Database: miEAA, miRPathDB GO Biological process mature

microRNAs (3):
hsa-miR-155-5p, hsa-miR-30a-5p, hsa-miR-433-5p
